phosphatidylglycerol biosynthetic process
Pseudomonas aeruginosa PAO1, Gene Ontology annotations

The chemical reactions and pathways resulting in the formation of phosphatidylglycerols, any of a class of phospholipids in which the phosphatidyl group is esterified to the hydroxyl group of glycerol.

Identifier: GO:0006655
Synonyms: phosphatidylglycerol anabolism; phosphatidylglycerol biosynthesis; phosphatidylglycerol formation; phosphatidylglycerol synthesis
Parent terms: is a phosphatidylglycerol metabolic process; is a glycerophospholipid biosynthetic process
Child terms with annotated genes: cardiolipin biosynthetic process (4)
Aspect: biological process
Evidence codes: IBA biological aspect of ancestor; IEA electronic annotation

Genes annotated directly (1):
- pgpA (phosphatidylglycerophosphatase A): involved in, IBA; IEA

Further genes annotated to more specific terms (4):
PA5310, cls, PA4339, PA2155
